Organism: Homo sapiens
Source: Human Phenotype Ontology gene annotations

Genes with this phenotype in their diseases (5):
- RPGRIP1 (RPGR interacting protein 1): Leber congenital amaurosis 6 (OMIM:613826, 1/9)
- MERTK (MER proto-oncogene, tyrosine kinase): retinitis pigmentosa 38 (OMIM:613862)
- RBP4 (retinol binding protein 4): progressive retinal dystrophy due to retinol transport defect (OMIM:615147)
- TRNT1 (tRNA nucleotidyl transferase 1): retinitis pigmentosa and erythrocytic microcytosis (OMIM:616959, 2/3)
- SLC6A6 (solute carrier family 6 member 6): hypotaurinemic retinal degeneration and cardiomyopathy (OMIM:145350, 2/2)

Phenotype: Peripheral retinal atrophy
A nonspecific term denoting wasting, especially as a result of degeneration, of the peripheral retinal pigment epithelium (RPE) and neurosensory retinal cells.
Identifier: HP:0200070
Parent terms: is a Retinal atrophy
